Organism: Homo sapiens
Source: miEAA, GO Annotations indirect mature

microRNAs (10):
- hsa-miR-29a-3p
- hsa-miR-4424
- hsa-miR-4668-3p
- hsa-miR-4698
- hsa-miR-4735-5p
- hsa-miR-4760-3p
- hsa-miR-520a-5p
- hsa-miR-525-5p
- hsa-miR-548c-3p
- hsa-miR-8063

microRNA set: calcitonin receptor activity (GO:0004948)
